# Simple Endometrial Hyperplasia

Organism: Homo sapiens
Source: Harmonizome dataset DisGeNET Gene-Disease Associations
Set type: disease
Association: gene-disease associations curated from genetic association studies
Measurement: genetic association by data aggregation from genome-wide association and other genetic association studies

Genes (8):
- BCL2 (BCL2 apoptosis regulator)
- CDKN1C (cyclin dependent kinase inhibitor 1C)
- CELSR2 (cadherin EGF LAG seven-pass G-type receptor 2)
- CSRP1 (cysteine and glycine rich protein 1)
- DDX1 (DEAD-box helicase 1)
- EFNB2 (ephrin B2)
- EPHB4 (EPH receptor B4)
- PTEN (phosphatase and tensin homolog)

Link: https://www.disgenet.org/browser/0/1/0/C0456483
